autosomal dominant isolated ectopia lentis 1
Rattus norvegicus, Alliance of Genome Resources disease annotations

An isolated ectopia lentis that has material basis in heterozygous mutation in the FBN1 gene on chromosome 15q21.

Identifier: DOID:0111150
Synonyms: autosomal dominant isolated ectopia lentis; ECTOL1
Parent terms: is a autosomal dominant disease; is a isolated ectopia lentis
Evidence codes: IEA electronic annotation

Associated genes (1):
- Fbn1 (fibrillin 1): implicated via orthology, IEA based on FBN1 (Hsa)
